Gene set: HP_FASCICULATIONS
Species: Homo sapiens
Database: MSigDB 2026.2.Hs, Human Phenotype Ontology
Description: Fasciculations. Fasciculations are observed as small, local, involuntary muscle contractions (twitching) visible under the skin. Fasciculations result from increased irritability of an axon (which in turn is often a manifestation of disease of a motor neuron). This leads to sporadic discharges of all the muscle fibers controlled by the axon in isolation from other motor units. [https://orcid.org/0000-0002-0736-9199]
Exact source: HP:0002380

Members (140):
- CFAP410 (cilia and flagella associated protein 410)
- RAB7A (RAB7A, member RAS oncogene family)
- ATP2A1 (ATPase sarcoplasmic/endoplasmic reticulum Ca2+ transporting 1)
- AR (androgen receptor)
- COQ6 (coenzyme Q6, monooxygenase)
- ANXA11 (annexin A11)
- FXR1 (FMR1 autosomal homolog 1)
- CACNA1A (calcium voltage-gated channel subunit alpha1 A)
- AGTPBP1 (ATP/GTP binding carboxypeptidase 1)
- HIVEP2 (HIVEP zinc finger 2)
- GLE1 (GLE1 RNA export mediator)
- MEGF10 (multiple EGF like domains 10)
- SMN1 (survival of motor neuron 1, telomeric)
- HSPB8 (heat shock protein family B (small) member 8)
- FIG4 (FIG4 phosphoinositide 5-phosphatase)
- ATXN1 (ataxin 1)
- LZTR1 (leucine zipper like post translational regulator 1)
- VAPB (VAMP associated protein B and C)
- NOP56 (NOP56 ribonucleoprotein)
- GRN (granulin precursor)
- MUSK (muscle associated receptor tyrosine kinase)
- VRK1 (VRK serine/threonine kinase 1)
- OPTN (optineurin)
- SYT2 (synaptotagmin 2)
- DARS2 (aspartyl-tRNA synthetase 2, mitochondrial)
- ATXN10 (ataxin 10)
- SLC25A46 (solute carrier family 25 member 46)
- SMN2 (survival of motor neuron 2, centromeric)
- ATAD1 (ATPase family AAA domain containing 1)
- SQSTM1 (sequestosome 1)
- EXOSC8 (exosome component 8)
- TREM2 (triggering receptor expressed on myeloid cells 2)
- MATR3 (matrin 3)
- DCTN1 (dynactin subunit 1)
- PRUNE1 (prune exopolyphosphatase 1)
- VPS41 (VPS41 subunit of HOPS complex)
- CPLANE1 (ciliogenesis and planar polarity effector complex subunit 1)
- CHCHD10 (coiled-coil-helix-coiled-coil-helix domain containing 10)
- SMARCB1 (SWI/SNF related BAF chromatin remodeling complex subunit B1)
- EXOSC3 (exosome component 3)
- ANG (angiogenin)
- SLC25A21 (solute carrier family 25 member 21)
- KIF1C (kinesin family member 1C)
- CHMP2B (charged multivesicular body protein 2B)
- DST (dystonin)
- SPTLC1 (serine palmitoyltransferase long chain base subunit 1)
- DMD (dystrophin)
- BAG3 (BAG cochaperone 3)
- SLC52A3 (solute carrier family 52 member 3)
- ATXN3 (ataxin 3)
- SH3TC2 (SH3 domain and tetratricopeptide repeats 2)
- TSPYL1 (TSPY like 1)
- HSPB1 (heat shock protein family B (small) member 1)
- NDUFS4 (NADH:ubiquinone oxidoreductase subunit S4)
- SOD1 (superoxide dismutase 1)
- PNPLA2 (patatin like domain 2, triacylglycerol lipase)
- CCNF (cyclin F)
- HNRNPA2B1 (heterogeneous nuclear ribonucleoprotein A2/B1)
- HINT1 (histidine triad nucleotide binding protein 1)
- VWA1 (von Willebrand factor A domain containing 1)
- NF2 (NF2, moesin-ezrin-radixin like (MERLIN) tumor suppressor)
- EXOSC9 (exosome component 9)
- PRPH (peripherin)
- UBA1 (ubiquitin like modifier activating enzyme 1)
- NEFL (neurofilament light chain)
- UCHL1 (ubiquitin C-terminal hydrolase L1)
- LGI3 (leucine rich repeat LGI family member 3)
- SCN4A (sodium voltage-gated channel alpha subunit 4)
- TUBA4A (tubulin alpha 4a)
- UNC13A (unc-13 homolog A)
- TFG (trafficking from ER to golgi regulator)
- PSEN1 (presenilin 1)
- GTPBP2 (GTP binding protein 2)
- MED11 (mediator complex subunit 11)
- ERBB4 (erb-b2 receptor tyrosine kinase 4)
- GLA (galactosidase alpha)
- KCNK9 (potassium two pore domain channel subfamily K member 9)
- VCP (valosin containing protein)
- VPS13D (vacuolar protein sorting 13 homolog D)
- COL25A1 (collagen type XXV alpha 1 chain)
- SYNE1 (spectrin repeat containing nuclear envelope protein 1)
- TBK1 (TANK binding kinase 1)
- SPG11 (SPG11 vesicle trafficking associated, spatacsin)
- MPZ (myelin protein zero)
- NDC1 (NDC1 transmembrane nucleoporin)
- CEP126 (centrosomal protein 126)
- BICD2 (BICD cargo adaptor 2)
- EGR2 (early growth response 2)
- GLRA1 (glycine receptor alpha 1)
- MPV17 (mitochondrial inner membrane protein MPV17)
- ERLIN1 (ER lipid raft associated 1)
- EEF2 (eukaryotic translation elongation factor 2)
- FUS (FUS DNA/RNA binding protein)
- PFN1 (profilin 1)
- ANO10 (anoctamin 10)
- PMP22 (peripheral myelin protein 22)
- DAO (D-amino acid oxidase)
- TMEM106B (transmembrane protein 106B)
- MAPT (microtubule associated protein tau)
- ATXN2 (ataxin 2)
- TBCD (tubulin folding cofactor D)
- ADPRS (ADP-ribosylserine hydrolase)
- SLC6A5 (solute carrier family 6 member 5)
- MARS1 (methionyl-tRNA synthetase 1)
- ASAH1 (N-acylsphingosine amidohydrolase 1)
- ELOVL4 (ELOVL fatty acid elongase 4)
- TTC19 (tetratricopeptide repeat domain 19)
- COQ7 (coenzyme Q7, hydroxylase)
- TARDBP (TAR DNA binding protein)
- NEK1 (NIMA related kinase 1)
- TOE1 (target of EGR1, exonuclease)
- PRX (periaxin)
- RMND1 (required for meiotic nuclear division 1 homolog)
- ATP1A2 (ATPase Na+/K+ transporting subunit alpha 2)
- JAG1 (jagged canonical Notch ligand 1)
- SCYL2 (SCY1 like pseudokinase 2)
- UBQLN2 (ubiquilin 2)
- NEFH (neurofilament heavy chain)
- PEX1 (peroxisomal biogenesis factor 1)
- GLRB (glycine receptor beta)
- AIFM1 (apoptosis inducing factor mitochondria associated 1)
- TAF15 (TATA-box binding protein associated factor 15)
- SCO2 (synthesis of cytochrome C oxidase 2)
- PRRT2 (proline rich transmembrane protein 2)
- RYR1 (ryanodine receptor 1)
- SCN1A (sodium voltage-gated channel alpha subunit 1)
- SLC52A2 (solute carrier family 52 member 2)
- FBXO38 (F-box protein 38)
- GPHN (gephyrin)
- ATP11A (ATPase phospholipid transporting 11A)
- HNRNPA1 (heterogeneous nuclear ribonucleoprotein A1)
- HACE1 (HECT domain and ankyrin repeat containing E3 ubiquitin protein ligase 1)
- ERGIC1 (endoplasmic reticulum-golgi intermediate compartment 1)
- GLT8D1 (glycosyltransferase 8 domain containing 1)
- LRSAM1 (leucine rich repeat and sterile alpha motif containing 1)
- HEXB (hexosaminidase subunit beta)
- DENND5A (DENN domain containing 5A)
- MORC2 (MORC family CW-type zinc finger 2)
- LRP12 (LDL receptor related protein 12)
- PSAP (prosaposin)
